# abnormal spinal cord grey matter morphology

Organism: Mus musculus
Source: Mouse Genome Informatics, Mammalian Phenotype annotations of single-gene genotypes

any structural anomaly of the ridge-shaped grey matter of the spinal cord that extends longitudinally through the center of each half of the spinal cord, and are largely or entirely composed of nerve cell bodies and their dendrites and some supportive tissue

Genes whose perturbation gives this phenotype (7):
- C9orf72 (C9orf72, member of C9orf72-SMCR8 complex): C9orf72<em5Lutzy>/C9orf72<em5Lutzy>
- Fbxo45 (F-box protein 45): Fbxo45<tm1Kei>/Fbxo45<tm1Kei> PMID:19398581
- Fgf2 (fibroblast growth factor 2): Fgf2<tm1Zllr>/Fgf2<tm1Zllr> PMID:9687490
- Hgs (HGF-regulated tyrosine kinase substrate): Hgs<tn>/Hgs<tn> PMID:6024256
- Nefl (neurofilament, light polypeptide): Nefl<tm2.1Liem>/Nefl<+> PMID:25552649
- Pcdhg: Pcdhg<em5Rwb>/Pcdhg<em5Rwb> PMID:31877124
- Pla2g6 (phospholipase A2, group VI): Pla2g6<tm1Tsu>/Pla2g6<tm1Tsu> PMID:21813701

Further genes annotated to more specific terms (181):
Slc18a3, Tmem106b, Atp8a2, Rnf220, Gdf15, Sema3e, Ighmbp2, Gli2, Nmnat2, Clip3, Apaf1, Afg3l2, Mnx1, Pax6, Hoxc10, Nos1, Fig4, Isl2, Kiss1r, L1cam, Eef1a2, Sox2, Egr3, Crlf1, Clp1,
m5Sapc, Kif1b, Fus, Ecel1, Aktip, Vcp, Gas7, Ar, Maoa, Tk2, Bcl2, Fuz, Gphn, Nefm, Gigyf2, Dll1, Clcf1, Gdf7, Mdga2, Sort1, Vegfa, Sox10, Kidins220, Ubap1, Lif,
Musk, Efnb3, Gfra1, m7Sapc, Cacna1s, Ntf3, Hoxb8, Islr2, Cdk5, Erbb2, Igf1, Reep1, Cfap276, Phox2b, Shc1, awg, Nkx2-9, Chrna1, Uchl1, ag, Zfyve26, Gan, Gdpd5, Cux2, Isl1,
Chat, Neurog2, Srrm4, Cacna2d2, Ttpa, Ntrk2, Gbx1, Nrg1, Epha4, Shh, Top2b, Stmn2, Stac3, Atcay, Kif5a, Ltn1, Intu, Evx1, Chrng, Scyl1, Dnajc11, Kif21a, nur18, Chchd10, Smn1,
Rfx4, Lmx1b, Dmrt3, Ctf1, Nefh, Cp, Cntfr, Ret, Gdap1, Ngfr, Col13a1, Lepr, Met, Lbx1, Htra2, Vsx2, Sacs, Zfp106, Dbx1, Zic2, Mycbp2, Dctn1, Lrp4, Bax, Phox2a,
Lrp8, Tbce, Egr2, Zc4h2, Rhot1, Unc5a, Cpeb4, Cacng2, Slc5a7, Hspd1, Epg5, Draxin, Erbb4, Pitpna, Frzb, Olig2, Vps54, Pcdha9, Cln8, Nkx6-1, Dync1h1, Ascl1, Unc5c, Nkx2-2, Setx,
Mapt, Lifr, Cntn2, Chn1, Morc2a, Sod1, Gbx2, Vit, Lmnb1, Cacnb4, Ift122, Glrb, Mbd4, Ctsf, Als2, Spg11, Kif5c, Ptf1a, Pak4, Col25a1, Tlx3, Etv4, Runx3, Gdnf, Erbb3,
Tardbp, Rnd3, Bhlhe22, Alcam, Cntf, Hhat

Identifier: MP:0008503
Synonyms: abnormal spinal cord gray columns morphology; abnormal spinal cord gray matter morphology; abnormal spinal cord grey columns morphology
Parent terms: is a abnormal spinal cord morphology
Child terms with annotated genes: abnormal motor neuron morphology (156); abnormal spinal cord interneuron morphology (29); abnormal spinal cord ventral horn morphology (17); abnormal spinal cord dorsal horn morphology (8)
